Organism: Drosophila melanogaster
Source: Alliance of Genome Resources disease annotations
Evidence codes: IEA electronic annotation

Associated genes (1):
- LKRSDH (Lysine ketoglutarate reductase/saccharopine dehydrogenase): implicated via orthology, IEA based on AASS (Hsa)

Disease: hyperlysinemia
An amino acid metabolic disorder that involves an abnormal increase of lysine in the blood.
Identifier: DOID:9274
Synonyms: AASS-related disorder; familial hyperlysinemia; familial hyperlysinemias; hyperlysinemias; hyperlysinemia type I; Hyperlysinuria With Hyperammonemia
Parent terms: is a Metabolic Brain Diseases, Inborn; is a amino acid metabolic disorder
